Organism: Saccharomyces cerevisiae S288C
Source: Gene Ontology annotations
Aspect: biological process
Evidence codes: IDA direct assay; IMP mutant phenotype

Genes annotated directly (2):
- SCH9 (serine/threonine protein kinase SCH9): involved in, IMP PMID:31582588
- CYS3 (cystathionine gamma-lyase CYS3): involved in, IDA PMID:31582588

GO term: positive regulation of hydrogen sulfide biosynthetic process
Any process that activates or increases the frequency, rate or extent of hydrogen sulfide biosynthetic process.
Identifier: GO:1904828
Synonyms: positive regulation of hydrogen sulfide anabolism; positive regulation of hydrogen sulfide biosynthesis; positive regulation of hydrogen sulfide formation; positive regulation of hydrogen sulfide synthesis; positive regulation of hydrogen sulphide biosynthesis; positive regulation of hydrogen sulphide biosynthetic process
Parent terms: is a positive regulation of biosynthetic process; is a regulation of hydrogen sulfide biosynthetic process
Regulates: positively regulates hydrogen sulfide biosynthetic process
